# RNA splicing (GO:0008380)

Organism: Caenorhabditis elegans
Source: WormEnrichr library Coexpression Predicted GO Biological Process 2018
Set type: genes predicted for the term from their co-expression with genes already linked to it

Genes (110):
acin-1, act-2, apc-11, ari-1.2, asd-1, baf-1, bir-1, bub-3, bud-31, ccch-5, cdk-1, cdl-1, ceh-39, cir-1, cks-1, cpf-2, crn-1, csc-1, cyb-1, cyk-4, cyn-10, dpy-30, dscc-1, dxbp-1, efl-1,
eme-1, F22B5.10, F33H2.3, F49C12.11, F56F11.4, flh-3, fndc-1, fzy-1, gmpr-1, gtf-2F2, gut-2, ham-3, hcp-6, hda-3, hel-1, his-72, hpl-2, kbp-2, kle-2, lin-37, lin-53, lin-54, lin-65, lsm-1, lsm-4,
lsm-5, mcm-10, mcm-7, mdf-2, mei-1, mis-12, mrg-1, npp-18, pcn-1, pen-2, pmlr-1, pola-1, pqbp-1.1, prp-40, prps-1, ran-1, rbm-22, rbx-1, repo-1, rfc-2, rfc-3, rnp-3, rnp-4, rnp-5, rpa-2,
rpb-7, rsp-2, rsp-4, rsp-6, sas-6, set-1, sex-1, sftb-6, skp-1, smo-1, snfc-5, snr-2, snr-3, snr-4, snr-5, snr-6, snrp-3, srdf-2.1, ssup-72, sut-6, swan-1, swsn-2.2, T19H12.2, taf-10, tba-1,
tdp-1, tipn-1, top-1, ubc-18, ubc-3, ubc-9, ung-1, vps-72, wdr-5.1, zen-4
